Organism: Homo sapiens
Source: ChEA3 tissue library, urinary
Content: genes co-expressed with the factor in samples of this tissue

Co-expressed genes (300):
SOX15 GJB3 SFN PLEK2 GJB5 RIN1 LAMB3 ANXA8L1 AHNAK2 DUSP7 CD109 S100A2 S100A16 RHOD ALOX15B ANXA8 PKP1 ADRB2 LAMA3 HES2 KRT5 ITPR3 PYGB BICD2 GM2A
LAMC2 PORCN PTHLH KRT6A EGFR PLP2 IL20RB DSG3 RAB38 CARD17P TBC1D2 KRT6B AJUBA PPP1R18 DSP BCAR3 ADCY7 COL17A1 TMEM40 PTGFRN PNLIPRP3 FERMT1 FTSJ1 ANXA1 KRT14
SERPINB5 ANXA3 MYBPHL ITGA6 GSDME KRT16P4 ITGA3 C10orf55 CDH3 CLCA2 C1orf74 ZP4 NLRP10 SH2D5 BCL9L FXYD5 PKP3 B3GNT5 ZBED2 MSLN CDCP1 FABP5P7 RP11-550F7.1 DSC3 AREG
RP1-20N18.10 ETHE1 CARD18 FOXL2 GNA15 CNOT12 SH3RF2 IPPK NIBAN2 ACTN1 NXN GPR87 CASP1P2 AC004951.5 REEP4 HK1 C19orf33 ANXA2 HMGB3P8 SPRR2C FABP5 DSE SLC22A15 RNASEH2CP1 ALOXE3
FAM3C2P RP11-69L16.6 FRMD6 ARHGEF34P TPD52L2 SERPINB8 PANX1 CAPNS2 TRIP10 CERS3 HR PVR LACC1 SMARCE1P2 HEPHL1 SLC25A43 TNFRSF6B CYCSP6 SLC26A2 PGLYRP3 CSTA F3 ASAP2 RNASE7 PRNP
ADAM15 S100A14 PLEKHN1 SERPINB2 PLEKHG5 TRIM35 CPA4 S100A10 LHX5 SERPINB7 MMP14 CASP1 S100A3 RP13-128O4.3 MAP3K9 FGFBP1 NDE1 CLTB S100A9 CAP1 TMEM79 MICAL2 OSCAR S100A8 VSNL1
HNRNPA1P33 MICALL1 FGD6 SLC2A1 PERP KRT15 RPS6KA1 PTPN1 MMP28 MOCOS IRF6 CRYBG2 LRRC8A SMCP VEGFC DUSP10 SACK1G GLULP5 PI4K2A TKT RPS6KA4 PSMD5 UBE2Z KRT4 MKNK2
EHD2 ADAMTSL5 PACSIN3 RABGGTA JAG2 RP11-193H5.2 AHNAK STK17A MYO1B KCTD9 EXT2 CPA6 FSTL3 SERPINB1 SPRR1B FN1 CDA RAP1GDS1 PDP1 XDH BAIAP2L1 HMGA2 IL18 ITGB4 TPBG
SDR16C5 NT5E SACK1C PITPNM3 HCG4B TTLL11 PDCD1LG2 TNNT1 PRSS12 FZD6 PLD2 TM4SF19 BZW1P2 P2RY2 PITX1 TRIM29 IGF2R ZNF185 CLDN1 PLCB3 CAPN2 FABP12 PLAU PPP1R13L RAD21L1
TUBA4A BMAL2 CASK TNFRSF10A RPS2P25 DKK3 IL23A RP11-347H15.1 S100A11 MYO1E FOXE1 MICB TAX1BP3 ARB2BP TMEM63B SLC10A6 PRICKLE3 PSMD2 ANXA2P2 LUZP1 LAD1 ADH7 PHLDA3 DIAPH1 TBC1D25
TNFAIP1 OTUB2 MREG TRIB3 SLC25A5P4 NAA20 SEC14L2 BMP1 LYPD3 GBP6 MYO1C RP11-61D1.2 RHOV MAP3K6 ABI1 SERPINB3 SHC1 SH3PXD2A FPGS LGALS7B ARHGEF37 IL31RA KCNS1 PPP4R4 BTBD10
IL36B LIMK2 TAP2 KRT16 ADGRF4 RNF145 KRT16P5 IL38 PGLYRP4 C11orf87 SLC6A10P MAP7D1 TGM4 ZDHHC5 CHPF2 SEMA7A TNFRSF10B FLNB OTX1 PFKP MAP4 DNAJC5 CDC25B ADK THSD1

Transcription factor: BNC1 (basonuclin zinc finger protein 1)
